Gene list: execution
Species: Homo sapiens
Database: Harmonizome dataset GeneRIF Biological Term Annotations
Set type: biological term
Association: gene-biological term associations from literature-supported statements describing functions of genes
Measurement: association by literature curation

Genes (50):
TNFSF10 CDK2 AHR SPC25 LGALS3 BRCA2 DAPK1 FOXO1 CDC6 CDT1 CSNK2A1 RGS3 CASP7 RAD51 YWHAG LIMK2 SERTAD2 BCL2 CDC7 BID FAS MSH2 MAPK3 USP7 CDK7
TBX2 CFLAR GRIN2B CD300C ABL1 MLH1 SLC6A8 CASP8 SH2D1A MAPK1 MAPK8 C5AR1 PARP2 EGFR TP53 XPO1 NEK2 MAPK14 XIAP HRK CASP3 DIABLO CCNE1 DAXX NCOR2
